Disease: pulmonary tuberculosis
Species: Xenopus tropicalis
Database: Alliance of Genome Resources disease annotations
Description: A tuberculosis that is a contagious disease located in lungs. The infection has symptom fever, has symptom cough, has symptom difficulty in breathing, has symptom inflammatory infiltrations, has symptom formation of tubercles, has symptom caseation, has symptom pleural effusion, and has symptom fibrosis.
Identifier: DOID:2957
Synonyms: Pulmonary Consumption; pulmonary consumptions; Pulmonary Phthises; Pulmonary Phthisis; pulmonary tuberculoses
Parent terms: is a tuberculosis; is a lung disease; is a Respiratory Tract Infections
Evidence codes: IEA electronic annotation

Associated genes (122):
- ada (adenosine deaminase): marker via orthology, IEA based on ADA (Hsa)
- ada.2 (adenosine deaminase, gene 2): marker via orthology, IEA based on ADA (Hsa)
- ada2 (adenosine deaminase 2): marker via orthology, IEA based on ADA2 (Hsa)
- adipoq (adiponectin, C1Q and collagen domain containing): marker via orthology, IEA based on ADIPOQ (Hsa)
- akt1 (AKT serine/threonine kinase 1): implicated via orthology, IEA based on AKT1 (Hsa)
- alox5 (arachidonate 5-lipoxygenase): implicated via orthology, IEA based on ALOX5 (Hsa)
- apcs.2 (amyloid P component, serum, gene 2): marker via orthology, IEA based on CRP (Hsa)
- apcs.3 (amyloid P component, serum gene 1): marker via orthology, IEA based on CRP (Hsa)
- atf3 (activating transcription factor 3): marker via orthology, IEA based on ATF3 (Hsa)
- c3 (complement C3): marker via orthology, IEA based on C3 (Hsa)
- ccl5 (chemokine (C-C motif) ligand 5): marker via orthology, IEA based on CCL5 (Hsa) | implicated via orthology, IEA based on CCL5 (Hsa)
- ccr2 (chemokine (C-C motif) receptor 2): marker via orthology, IEA based on CCR5 (Hsa)
- cd14 (CD14 molecule): implicated via orthology, IEA based on CD14 (Hsa) | marker via orthology, IEA based on CD14 (Hsa)
- cd274 (CD274 molecule): marker via orthology, IEA based on CD274 (Hsa)
- cd36 (CD36 molecule (CD36 blood group)): implicated via orthology, IEA based on CD36 (Hsa)
- cd36l (CD36 molecule (thrombospondin receptor)-like): implicated via orthology, IEA based on CD36 (Hsa)
- cd40lg (CD40 ligand (TNF superfamily, member 5, hyper-IgM syndrome)): implicated via orthology, IEA based on CD40LG (Hsa)
- cd86 (T-lymphocyte activation antigen CD86): marker via orthology, IEA based on CD86 (Hsa)
- clec4ml (C-type lectin domain family 4 member M like): implicated via orthology, IEA based on CD209 (Hsa), CLEC4M (Hsa)
- clec6a (asialoglycoprotein receptor 1-like): implicated via orthology, IEA based on CLEC4M (Hsa)
- crp.1 (C-reactive protein, pentraxin-related, gene 1): marker via orthology, IEA based on CRP (Hsa)
- crp.2 (C-reactive protein, pentraxin-related, gene 2): marker via orthology, IEA based on CRP (Hsa)
- cxcl10 (C-X-C motif chemokine ligand 10): marker via orthology, IEA based on CXCL10 (Hsa)
- cxcl2 (C-X-C motif chemokine ligand 2): marker via orthology, IEA based on CXCL8 (Hsa)
- cxcl8a (C-X-C motif chemokine ligand 8a gene 1): marker via orthology, IEA based on CXCL8 (Hsa)
- cxcl8a.2 (C-X-C motif chemokine ligand 8a gene 2): marker via orthology, IEA based on CXCL8 (Hsa)
- cxcl8b.2 (C-X-C motif chemokine ligand 8b gene 2): marker via orthology, IEA based on CXCL8 (Hsa)
- cxcl9 (C-X-C motif chemokine ligand 9): marker via orthology, IEA based on CXCL10 (Hsa)
- cyba (cytochrome b-245 alpha polypeptide): implicated via orthology, IEA based on CYBA (Hsa)
- cyp27b1 (cytochrome P450 family 27 subfamily B member 1): implicated via orthology, IEA based on CYP27B1 (Hsa)
- ddit3 (DNA damage inducible transcript 3): marker via orthology, IEA based on DDIT3 (Hsa)
- dmbt1l (deleted in malignant brain tumors 1 protein like): marker via orthology, IEA based on CD163 (Hsa)
- dusp14 (dual specificity phosphatase 14): implicated via orthology, IEA based on DUSP14 (Hsa)
- egfr (epidermal growth factor receptor): implicated via orthology, IEA based on EGFR (Hsa)
- ereg (epiregulin): implicated via orthology, IEA based on EREG (Hsa)
- fcgr1 (Fc receptor, IgG, high affinity I): marker via orthology, IEA based on FCGR1A (Hsa)
- fcrla (high affinity immunoglobulin gamma Fc receptor I): marker via orthology, IEA based on FCGR1A (Hsa)
- fcrlb (Fc receptor like B): marker via orthology, IEA based on FCGR1A (Hsa)
- foxp3 (forkhead box P3): implicated via orthology, IEA based on FOXP3 (Hsa)
- gbe1 (glucan (1,4-alpha-), branching enzyme 1): implicated via orthology, IEA based on GBE1 (Hsa)
- gbp1 (guanylate binding protein 1, interferon-inducible): marker via orthology, IEA based on GBP5 (Hsa)
- gbp3 (guanylate binding protein 3): marker via orthology, IEA based on GBP5 (Hsa)
- gbp5 (guanylate binding protein 5): marker via orthology, IEA based on GBP5 (Hsa)
- gbp5.2 (guanylate-binding protein 5 gene 2): marker via orthology, IEA based on GBP5 (Hsa)
- gbp6.2 (guanylate binding protein family member 6 gene 2): marker via orthology, IEA based on GBP5 (Hsa)
- gstm1 (glutathione S-transferase mu 1): implicated via orthology, IEA based on GSTM1 (Hsa)
- gstt1 (glutathione S-transferase theta 1): implicated via orthology, IEA based on GSTT1 (Hsa)
- gzma (granzyme A): marker via orthology, IEA based on GZMA (Hsa)
- gzmak (granzyme AK): marker via orthology, IEA based on GZMA (Hsa)
- ifng (interferon gamma): implicated via orthology, IEA based on IFNG (Hsa)
- ifngr2 (interferon gamma receptor 2 (interferon gamma transducer 1), gene 1): implicated via orthology, IEA based on IFNGR2 (Hsa)
- ifngr2.2 (interferon gamma receptor 2 (interferon gamma transducer 1), gene 2): implicated via orthology, IEA based on IFNGR2 (Hsa)
- il12rb1 (interleukin 12 receptor subunit beta 1): implicated via orthology, IEA based on IL12RB1 (Hsa)
- il18 (interleukin 18 gene 1): marker via orthology, IEA based on IL18 (Hsa)
- il1b (interleukin 1 beta): implicated via orthology, IEA based on IL1B (Hsa) | marker via orthology, IEA based on IL1B (Hsa)
- il4r (interleukin 4 receptor): marker via orthology, IEA based on IL4R (Hsa)
- il6 (interleukin 6): marker via orthology, IEA based on IL6 (Hsa)
- il6r (interleukin 6 receptor): marker via orthology, IEA based on IL6R (Hsa)
- irak1 (interleukin 1 receptor associated kinase 1): implicated via orthology, IEA based on IRAK1 (Hsa)
- itih4 (inter-alpha-trypsin inhibitor heavy chain family member 4): marker via orthology, IEA based on ITIH4 (Hsa)
- jun (jun proto-oncogene): implicated via orthology, IEA based on JUN (Hsa)
- LOC100485927 (toll-like receptor 2 type-2): implicated via orthology, IEA based on TLR2 (Hsa) | marker via orthology, IEA based on TLR2 (Hsa)
- LOC100488536 (hepatitis A virus cellular receptor 1 homolog): marker via orthology, IEA based on HAVCR2 (Hsa)
- LOC100490516 (uncharacterized LOC100490516): marker via orthology, IEA based on FCGR1A (Hsa)
- LOC100490686 (Fc receptor-like protein 4): marker via orthology, IEA based on FCGR1A (Hsa)
- LOC100491968 (complement C3): marker via orthology, IEA based on C3 (Hsa)
- LOC100492134 (complement C3): marker via orthology, IEA based on C3 (Hsa)
- LOC100492966 (A.superbus venom factor 1): marker via orthology, IEA based on C3 (Hsa)
- LOC100494132 (Fc receptor-like protein 6): marker via orthology, IEA based on FCGR1A (Hsa)
- LOC100494460 (Fc receptor-like protein 2): marker via orthology, IEA based on FCGR1A (Hsa)
- LOC100495962 (toll-like receptor 8): implicated via orthology, IEA based on TLR8 (Hsa)
- LOC100496716 (interleukin-18): marker via orthology, IEA based on IL18 (Hsa)
- LOC100497613 (Fc receptor-like protein 5): marker via orthology, IEA based on FCGR1A (Hsa)
- LOC100497762 (complement C3): marker via orthology, IEA based on C3 (Hsa)
- LOC100497914 (complement C3): marker via orthology, IEA based on C3 (Hsa)
- LOC101731336 (urokinase plasminogen activator surface receptor-like): marker via orthology, IEA based on PLAUR (Hsa)
- LOC101731406 (urokinase plasminogen activator surface receptor-like): marker via orthology, IEA based on PLAUR (Hsa)
- LOC101732468 (hepatitis A virus cellular receptor 1 homolog): marker via orthology, IEA based on HAVCR2 (Hsa)
- LOC101732815 (Fc receptor-like protein 5): marker via orthology, IEA based on FCGR1A (Hsa)
- LOC101734099 (complement C3): marker via orthology, IEA based on C3 (Hsa)
- LOC105946938 (interleukin-1 beta-like): marker via orthology, IEA based on IL1B (Hsa) | implicated via orthology, IEA based on IL1B (Hsa)
- LOC105948225 (Fc receptor-like protein 5): marker via orthology, IEA based on FCGR1A (Hsa)
- LOC105948365 (uncharacterized LOC105948365): marker via orthology, IEA based on IL4R (Hsa)
- LOC108646250 (complement C3): marker via orthology, IEA based on C3 (Hsa)
- LOC108648274 (Fc receptor-like protein 4): marker via orthology, IEA based on FCGR1A (Hsa)
- LOC116406716 (transporter 2, ATP binding cassette subfamily B member): implicated via orthology, IEA based on TAP2 (Hsa)
- LOC116406732 (high affinity immunoglobulin gamma Fc receptor I-like): marker via orthology, IEA based on FCGR1A (Hsa)
- LOC116406853 (Fc receptor-like protein 5): marker via orthology, IEA based on FCGR1A (Hsa)
- LOC116406854 (Fc receptor-like protein 5): marker via orthology, IEA based on FCGR1A (Hsa)
- LOC116406855 (high affinity immunoglobulin gamma Fc receptor I-like): marker via orthology, IEA based on FCGR1A (Hsa)
- LOC116406858 (high affinity immunoglobulin gamma Fc receptor I-like): marker via orthology, IEA based on FCGR1A (Hsa)
- LOC116406860 (Fc receptor-like protein 3): marker via orthology, IEA based on FCGR1A (Hsa)
- LOC116407627 (guanylate-binding protein 1-like): marker via orthology, IEA based on GBP5 (Hsa)
- LOC116407652 (guanylate-binding protein 4-like): marker via orthology, IEA based on GBP5 (Hsa)
- LOC116412419 (uncharacterized transmembrane protein DDB_G0289901-like): marker via orthology, IEA based on PLAUR (Hsa)
- lta (lymphotoxin alpha): implicated via orthology, IEA based on LTA (Hsa)
- marco (macrophage receptor with collagenous structure): implicated via orthology, IEA based on MARCO (Hsa)
- mbl2 (mannose binding lectin 2): implicated via orthology, IEA based on MBL2 (Hsa)
- mhc2-dab (major histocompatibility complex, class II, DA beta): implicated via orthology, IEA based on HLA-DPB1 (Hsa), HLA-DQB1 (Hsa), HLA-DRB1 (Hsa); IEA based on HLA-DQB1 (Hsa), HLA-DRB1 (Hsa); IEA based on HLA-DQB1 (Hsa)
- mif (macrophage migration inhibitory factor): implicated via orthology, IEA based on MIF (Hsa)
- nfkbia (NFKB inhibitor alpha): marker via orthology, IEA based on NFKBIA (Hsa)
- nos2 (nitric oxide synthase 2): implicated via orthology, IEA based on NOS2 (Hsa)
- pdcd1 (programmed cell death 1): marker via orthology, IEA based on PDCD1 (Hsa)
- pdcd1lg2 (programmed cell death 1 ligand 2): marker via orthology, IEA based on PDCD1LG2 (Hsa)
- ptpn22 (protein tyrosine phosphatase non-receptor type 22): implicated via orthology, IEA based on PTPN22 (Hsa)
- sftpa (surfactant, pulmonary-associated protein A): implicated via orthology, IEA based on SFTPA1 (Hsa)
- slc11a1 (solute carrier family 11 member 1): implicated via orthology, IEA based on SLC11A1 (Hsa)
- tap1 (transporter 1, ATP-binding cassette, sub-family B (MDR/TAP)): implicated via orthology, IEA based on TAP1 (Hsa)
- tap2 (transporter 2, ATP-binding cassette, sub-family B (MDR/TAP)): implicated via orthology, IEA based on TAP2 (Hsa)
- tlr1 (toll-like receptor 1): implicated via orthology, IEA based on TLR6 (Hsa)
- tlr2 (toll like receptor 2): implicated via orthology, IEA based on TLR2 (Hsa) | marker via orthology, IEA based on TLR2 (Hsa)
- tlr6 (toll like receptor 6): marker via orthology, IEA based on TLR1 (Hsa) | implicated via orthology, IEA based on TLR1 (Hsa), TLR10 (Hsa), TLR6 (Hsa)
- tlr8 (toll like receptor 8): implicated via orthology, IEA based on TLR8 (Hsa)
- tlr9 (toll like receptor 9): implicated via orthology, IEA based on TLR9 (Hsa)
- tnf (tumor necrosis factor): implicated via orthology, IEA based on TNF (Hsa)
- vdr (vitamin D receptor): implicated via orthology, IEA based on VDR (Hsa)
- XB22062350 (provisional ortholog of N-acetyltransferase 2): implicated via orthology, IEA based on NAT2 (Hsa)
- XB5889249 (provisional ortholog of toll like receptor 1): implicated via orthology, IEA based on TLR1 (Hsa), TLR6 (Hsa) | marker via orthology, IEA based on TLR1 (Hsa)
- XB5960289 (provisional ortholog of Fc receptor like 4): marker via orthology, IEA based on FCGR1A (Hsa)
- XB5962685 (provisional ortholog of granzyme A): marker via orthology, IEA based on GZMA (Hsa)
- xilr1 (Ig-like receptor 1): implicated via orthology, IEA based on KIR3DS1 (Hsa)
- xilr2 (Ig-like receptor 2): implicated via orthology, IEA based on KIR3DS1 (Hsa)
